r6 part of basointermediate reticular formation
Mus musculus (genes given as human orthologs), Harmonizome dataset Allen Brain Atlas Adult Mouse Brain Tissue Gene Expression Profiles

Set type: tissue
Association: gene-tissue associations by differential expression of gene across tissues
Measurement: gene expression by in situ hybridization

High expression (802):
ERVFRD-1, SPRYD4, CTRC, FAM228B, SLC35F2, USP49, CUL4A, PLEKHM1, VSTM4, IP6K3, APOBR, TOP3A, UMODL1, SRP54, RHAG, BBC3, ZFP3, LRP2, ARMCX5, CKAP2L, ACBD3, PNPO, ADAMTS17, PRR9, NODAL,
CS, ACADM, SAP30L, SYCE2, SLC16A12, ALDH1A3, MINDY1, SLC35B3, CCDC8, ZCCHC17, WT1, KAT5, SIGLEC8, PYCR2, TARM1, LIPI, BTD, ALX1, PLAC8, MED18, FBXL15, CYP7A1, REL, KISS1, TRAF3,
DMTF1, ELAPOR2, KPLCE, SPN, LY6G6D, USP40, ONECUT2, PRODH2, OLIG3, TFE3, APOB, STX17, BLMH, MTRFR, SRP68, ACAT1, KCNS3, FBXO17, TBXAS1, MAP1LC3B, TSHR, MID1, DIP2C, UCP3, SAMD15,
BEND3, UFC1, UBE2F, POP7, PIN4, VN1R4, POPDC2, GDF7, CRBN, HSPA4L, LEMD3, ZNF112, DNAJC5B, EPRS1, ZFX, TNS1, NACC1, PCDHB1, NT5C3A, BCAS3, DIS3L, TMEM17, MRPL47, ALKBH2, ERCC5,
STAT1, TCEA3, ZNF597, GALNTL5, PRSS37, TBX15, ZNF471, DNASE1, RFXANK, DBX2, PPP2R2B, SUFU, NCKIPSD, DDX27, GLOD5, PKD2L1, DMP1, SLC38A4, CMAS, METTL21C, LMOD2, COA4, ABRAXAS2, FBXL7, MCAM,
YARS1, DNAL1, PHYKPL, AICDA, PCDHGA2, TAF11, ACAD8, PPY, EPB41L3, CAST, LRRC27, ATP5MG, PGGHG, USP20, SGPP1, PRKAA1, COG6, GLB1, OTOP1, SFRP4, BCL2L1, PSMA8, TJP3, SCPEP1, ACTR5,
ZCWPW1, ATP5IF1, INTS4, PEX16, GMPS, NECAP1, PHF20, NMRK1, TNNI2, MICB, KCNMB2, DYNLT3, FAM170B, PNLIPRP1, WNT4, ZNF503, TIMM23, DSE, SOX13, EMILIN3, ZNF398, NUDT15, ANXA2, SUDS3, FCHO2,
DNTTIP2, TAF7L, TADA2B, PLAAT5, ASB5, TMEM192, AGPAT3, MGAT4B, GPR37, NAPSA, TAF1B, QPRT, MARCHF5, CYTH2, ANKLE1, LIN9, TMEM147, FBXO33, PLXNA3, SLC1A7, PCDHA9, TNNI3K, NDST2, MAP2K7, PBDC1,
XPNPEP2, ZNF208, YJU2B, COQ7, PRORP, ACSM4, SLCO2B1, SQSTM1, TBL1XR1, PIP4P2, OR10J5, MRPL35, CATSPER2, AKT1S1, IFT22, MAD1L1, AGR2, CLK2, HMX3, ABRA, CYCS, GRHL2, NDUFA6, CAPZA3, EIF3H,
DSC2, LRRC8C, COG5, KIF20A, UGCG, TTC39A, IMPA1, TRMT13, RNF208, ACTB, GALC, ITPR3, EMC10, RUVBL1, THRSP, RABEP2, SLC15A3, PHOX2A, SORD, ERICH3, NDUFAF2, SAE1, PCMTD1, NXPH2, SLURP1,
ATP5MJ, SPCS1, C8orf58, FAM227B, ZNF189, SERAC1, GGCT, SCARB2, IDH3A, FBXL17, PARG, EMD, PTCD2, FASTKD3, ETFDH, MCM8, YWHAH, FOXF1, IL40, CD302, MAST4, RAB29, SRPRB, RBBP5, ZKSCAN2,
DEPDC7, RAB30, POLR2B, CDC50B, DCAF8, TRIM8, KLF6, PSME3, POLR2A, RNF6, CLPTM1, PGCKA1, TBATA, CALHM4, XK, MAPK11, MSGN1, APOO, DCK, SCAPER, BHMT2, PCNX3, RPP40, TMEM248, HMOX1,
BARX2, GAB1, CHM, PRPSAP1, BCAT2, TC2N, SLC30A9, AQP11, TBX21, MED19, VDAC3, BCKDK, TCTA, PMP22, CLINT1, TAS2R4, MYBPHL, MZT2A, TMX2, GORASP2, EGF, TMPRSS7, IRGQ, DISP1, TMEM62,
UTP3, PAM16, E2F6, YTHDC2, LCN9, BYSL, DAND5, AARD, LYNX1, CPEB2, TRIM36, ABHD10, HMX1, SMU1, DCUN1D1, WDR1, GLRX3, CSGALNACT2, FAM174A, C12orf43, FFAR4, FZD8, ZNHIT6, NDUFAB1, COPZ2,
ARTN, TAT, ZSCAN29, SNRPB2, HMGB4, KIF23, TMC4, AK5, FIG4, KCP, SNCG, ENTPD6, WDR89, WWOX, VSIG1, ATP5PO, IARS2, ADPRM, TOM1L2, PLEKHS1, HPX, RNF222, CDA, SNN, TYW3,
TRAF7, ALOX5, RHOJ, FAM227A, SLC25A5, WBP2NL, PHOSPHO2, IFNGR1, ZDHHC21, CLCN6, INHBE, NAP1L4, EID3, TRIM42, ADCY3, CHST6, POLR1C, PIK3CA, ADAMTSL2, BRAT1, CYB5B, WDR27, PRSS38, QRSL1, ELAVL1,
DES, DDX21, PSME3IP1, ARHGEF1, CENPQ, PHETA2, DTD1, C12orf56, GALNT1, MRTFA, SPTSSA, CLRN3, FGGY, DDX11, SLC12A3, FANCD2OS, IL22RA1, APBB3, HELZ, MRPL58, ESD, LCORL, BATF, BPHL, SUPT16H,
FBXO3, AWAT1, IGDCC3, NUDT4, SMCO2, ALOXE3, IRGM, IRAK1BP1, ACACA, PDCD2, PLET1, TMTC3, CYP2S1, ZNF341, OR8D4, RFX2, FAM53C, IL4, PARPBP, DDB2, MCM9, TEAD4, CDC16, CHRNA7, SPACA9,
NSUN2, SKP2, GAS2L1, NAP1L2, SLC36A1, SYT3, MPPE1, MRGPRF, E2F5, ZNF174, MAP1LC3A, HSPA12B, GADD45GIP1, UBE3A, BPIFB1, CD164L2, FABP5, KIN, KARS1, LXN, ELF4, PRRG4, SPDL1, MUL1, ETV3,
SCTR, SH3BGRL, CHD6, KDM5D, FAM81B, SEPTIN4, BCL2, COL19A1, SH3RF3, EMP2, AQP9, STK38L, ASB14, KCTD9, IL33, IRAK3, APCS, AARSD1, MRPL37, IMMP2L, TEX30, CABYR, PREP, SLIRP, SPACA4,
COPG2, SNX19, AMER1, JPT2, DPH7, CLEC4D, PDCL3, FARSB, SGO1, ARHGDIG, ENTPD3, ZNF622, CEBPG, NKPD1, CLPX, DDR1, EIF5, C9orf85, CEP162, ACTC1, ERICH6B, PIK3CG, CARMIL2, AGR3, TNF,
SUN3, PPCS, SCN7A, CLUH, GBP2, SLC24A4, NR4A2, SLC16A6, RAB39A, NUDT22, MYH14, MRPL39, CCDC184, CCDC127, LTA4H, TMEM135, TEDC1, BPIFB4, PIGP, PDZD7, ISCA2, INCENP, FANCA, UBE3C, ATP6V1A,
ATP6V1E1, REEP5, UROD, TMEM250, ZNF605, PTX4, CUL5, AAMDC, PLLP, HEMK2, KATNA1, METAP1, GSX2, ATXN2, GREM2, CD83, ZSWIM7, TIMM17A, RAB13, TTBK1, ATOX1, TTLL7, TRPV1, H3C8, CSNK1G2,
BCAR1, FCF1, MED21, NAA60, SPSB1, RHOV, QDPR, HNMT, TMEM169, DMBX1, MAPRE1, FAM216B, LRSAM1, TMEM54, SLC9A7, TMEM87A, TPI1, SNAP29, TRAPPC3, NME4, CLASP1, NDUFB6, PSENEN, CC2D1B, PAPLN,
RASA2, SNRPD2, ZBTB1, DYTN, SPON2, MRPS22, BMP8A, FAN1, PRDM5, UCHL5, TOR1AIP1, TAAR5, SMG8, ADPGK, SLC6A9, CREB3, ZSCAN22, TTLL12, SACK1C, WDFY3, NUP54, PACRG, TMEM218, SPACA7, KLHL20,
SLC38A10, PFN2, PRKDC, MSTO1, THUMPD2, HSD17B13, COPS7B, CCDC124, AP1G1, CDK5RAP1, ADAM23, HYAL2, GNG11, TMEM205, RTN2, RRAS, IFT54, TIMCC, DERL3, CACYBP, RIMKLA, MIEF1, GRK4, ZFP2, IMPG1,
CFAP68, KCNA3, WNT2B, AMPD3, MICALL2, PTK6, NHLH1, NUDT18, LOC100505478, NCOA4, TAS2R38, TMEM201, MAGED2, MSH5, G6PC3, OPTN, PIGZ, ZNF704, TLN1, PLEKHF2, DCTN3, SNX30, USP33, MRPS7, TM9SF4,
RTN4IP1, HMCES, MOSPD3, SLC34A1, CYP2U1, AGRN, LGI3, TMEM52B, NDUFAF5, CPTP, EIF4A3, ADAMTSL4, DNAJC18, TRMT10B, ANKRD6, TMEM50B, SIGMAR1, PPM1A, DRAP1, DDT, IL4I1, PRSS22, PPP1R27, USP39, ELAC2,
DYNC1I1, MFSD6L, SH3GLB2, CDKN2D, NKRF, NOP10, HMGXB3, FGF20, GUCY1A2, LGALS8, C4orf51, CRISP1, ACAD11, NT5C, TMEM171, SGCB, ILRUN, PCDHAC1, TPX2, SDR42E1, ERMP1, C16orf86, LVRN, FOLR2, VPS53,
NKIRAS2, PHB1, SLC39A14, ANKRD28, SCN1A, KLRD1, NSUN4, PPIP5K2, MAPK8IP2, TBC1D2B, B4GALNT2, NDUFAF1, KLHL25, MYBL2, ATP5MK, TMEM143, OCM, GREB1L, WNT8B, GFI1B, PKNOX1, PCLAF, PARN, TFR2, DRC10,
TRIM7, BICC1, WDR70, ECEL1, S1PR4, FUT4, CHRNB3, RELB, IFI16, LSAMP, H1-2, ISOC1, GYG1, TBC1D14, NSDHL, RANBP1, PYGB, PCDHA2, ERAL1, MMEL1, SLC45A3, FSHB, POC5, EIF4EBP3, RAB3A,
MUS81, ABCC8, PIK3C2B, COG4, CABP4, HOXD9, SEM1, CIAO1, PCDHGA3, UBE2U, APLP1, STXBP1, TMEM45A, FOXA3, SGSM3, GPHB5, DUSP19, ERI1, HIVEP1, ENDOD1, MYRFL, PEX11B, PADI1, GGT6, LIG4,
REX1BD, ST8SIA4

Low expression (705):
ZDHHC6 SAA2-SAA4 CD68 IGFBP5 ARHGEF26 POLR2D PIK3R6 MMRN1 XRCC4 RASD2 SEC61A1 VAMP7 NCKAP1L FRAT2 SOX14 ERLIN2 GLOD4 MYNN HOXA3 CENPE EGFR MPP3 SUGP2 NNAT CAMK2A
PCED1B IFIT1B ZNF467 RSPH4A WDR83 C16orf96 PCDHGA5 IL17RA LY6D TTYH1 DTX3 ANPEP PCDHGA10 KIF11 USP46 CLEC18B HES5 PDE6A DUSP12 MSR1 ZSWIM8 POP4 DCLRE1A USP51 RREB1
ZNF777 CYP2C8 SAMD8 COMMD7 VEGFA OPN4 DCAF12L2 ABCA9 SLC52A2 CFAP141 PLCXD3 CYRIA ITM2C COL4A3 HIPK1 NCKAP5 PLA2G3 MATCAP1 TMEM196 PDXP MOXD1 MGAT5B SEMA4C PARP2 FHIP1B
PLCG1 ARL13B ZER1 PTPRC MLIP AKR1C4 TCF4 ZIC1 KLF5 NECAP2 CELF2 ARHGAP29 CCDC60 MPV17L2 GKN2 P2RY6 CDC42BPA POLK AMBP GPR151 PRR3 OR1L8 APOLD1 GATA5 CEP63
SASH1 HMGN1 CCDC59 DNAH5 RFX4 RFC5 FRMD6 STXBP2 FAAP20 UNC5C SLC7A11 CNFN CIC SRGAP1 DSC3 SDHAF2 TMEM232 CENPB VPS45 TMEM221 SLC17A9 CD300A TASOR PCNX4 PLXNB2
TMEM263 C3orf70 RIMS2 C1QA PLEC CA12 KCNMB1 RORB C5orf52 CENPK TPD52 SND1 CTXN1 TMOD4 TRRAP SYNPR PAX6 FAM107A PCDHGA9 BTBD9 SLC22A6 TXN2 EYA1 SNX15 MARCHF4
MRC1 ZCCHC24 MUC15 DDX39B ALPK1 SPAG8 SMARCD1 CHRNA10 SHISA5 AMOTL2 PITX2 CSN3 SLITRK5 ATN1 NGEF TRAM1 TCP11L2 KCTD13 EMILIN1 CCDC82 DISC1 HFE CILK1 SDC3 THBD
KCNK18 THOC2 RHOBTB1 FAM90A1 SNAI2 STK32B ACTRT2 EEF2KMT PRKCQ ST14 AREG TBC1D16 MRPS17 KY FRMPD2 SH3PXD2B GPR33 IFT57 ZMAT1 VSIR GALR3 NEURL3 JMJD6 ST8SIA2 SRSF2
LSM11 SLC31A2 CACNA1G CDKL5 HLTF DOCK2 INTS14 ZNF43 PER2 TMEM174 CCDC57 ANKRD23 ESYT2 ALPL XRCC1 TNFRSF13C PCDHGA8 LONRF3 CEP295 CIB4 SKA2 ARHGEF18 NPR1 SRSF9 EPYC
LGALS3 BAZ1B CPED1 TSPAN14 KCNJ9 PCDHA7 CREB3L4 CENPT ARNT TES MTCL1 KCNIP3 JPH2 PCDHGB5 MFAP5 RNF114 COL7A1 MAN2C1 NDST1 COL1A1 MERTK RAP2B SFPQ NUP88 SLC30A1
TRAM1L1 TRANK1 ABLIM1 LRRC40 TAS2R13 PLEKHA2 TTC13 JMJD1C SULT6B1 BHLHE40 TCAP GRIK3 ATP4B LINGO3 HK2 PFKFB4 SIGLEC10 HR CDIN1 CEP295NL AGER CDC42SE1 VPS13B INTS13 PRKCD
DISP3 SLC38A11 ACOT4 TEX56P GPR39 GNB1L ZP1 SYNE1 FAIM LUC7L3 DDX5 KRT18 TRPS1 MCOLN3 PCSK5 ARMC3 SEMA3F LTBP4 NR1I2 CD38 IMPDH1 KCNH5 PLAGL1 EDNRB ZNF76
LAMC3 NFIX EGR1 CHST4 SAXO6 PDZD11 ARHGAP45 RPL21 WNK2 ANKRD45 HEY2 PTPN2 SLC46A3 PCDHGA12 PPP4R3B CCNK LAMB1 SEPTIN1 USP2 PTPRZ1 BHLHE23 FGF2 OR4E2 SHOC1 MYO3A
SAP30BP POFUT3 NEIL3 OBP2B TM4SF1 KLK10 ASRGL1 AHNAK CD200R1L TCN2 PLA2G2F ZNF706 ZNF551 RTBDN SVBP BMP2K NXPH3 AK4 KLHL7 MOV10 UBTF C16orf46 AMIGO3 PPP1R17 PCGF5
HOXC12 VMAC EXOC3L4 MMD MPP7 CD44 PKHD1L1 FCGR2A EPOR ABCC4 C11orf68 SLC25A41 NUP35 RRAGD VOPP1 SYT1 ZFP92 FEZF2 SCN5A TMC8 DTX4 PLXNA2 RPS2 PTPRA LPL
COL1A2 SLC1A3 WASF2 ZBTB37 PLCL2 TSLIG2 P2RX7 ZBTB34 LDHA FMOD RBFOX1 MIB2 BLNK ID3 PNPLA1 RAPGEF1 METAP2 TNFRSF18 DDA1 FN1 CATSPERG KCTD11 POLR3H PDLIM5 VASH1
VSIG4 GPR162 FAM81A CBX4 MYO1B CD300C PLK5 KDM3A ARGLU1 FAM131A CDC40 CABP5 SUZ12 S100A8 ADGRF5 USF3 OLFML3 SPAG16 SOBP PNISR TINAGL1 SDK2 KRABD3 KALRN MTERF4
B9D2 IL36R SOX30 RAP1B NINJ2 ITGAL RIMS4 C1QB DIDO1 SMARCA1 SMYD1 ELMO2 PTPN21 ZNF613 CCNB3 FNDC3B IL31RA SERTM1 MAP3K12 KIRREL1 CD300LB GSTCD HHIPL2 ERP29 HIPK3
SNX18 LOXL4 TICAM2 RIMS3 EIF4B ANO1 FZD7 SPON1 ZNF416 B3GNT2 WNT10A H2AC15 WIPI1 APH1B SQOR STXBP5 RAI14 SPATA2L CHRDL1 PDLIM4 XRN2 PCK2 MRI1 FAM220A CYP20A1
SPTB LOC81691 MRAS GPR26 MALSU1 ARHGAP33 SAP18 LRP1 THBS2 ELP6 USP53 SUSD6 SACK1A ARX OSBPL10 ACOT2 CACNA1E DCLK1 RPL37 ICOS SH3D19 IL17B CBLN1 LGALSL FBXL14
CFH OR1Q1 CRHR2 CCDC68 SOX2 DNAJC19 GRK3 ZNF91 CYBA PIRT POGK GUSB ETV2 KAT14 SARS2 COL9A3 PCDHGB2 ICAM4 FAM180A INMT AMMECR1L SLC66A2 ZNF335 PPP6R1 ITPKA
DCHS1 LHPP SLC6A13 USP30 ANKS4B MYLIP NOL4L DNAAF3 TMEM178A IFT172 PHC1 CIMIP5 KRT79 TROAP LYZ ITGB8 MARCHF1 IER5 TENT2 ZCCHC7 MEF2D CSTF3 DHTKD1 WBP11 AGBL5
S1PR3 RHOBTB3 TRIM44 CNRIP1 TERF2IP WWC1 NPL ZC3H3 CSPG4 NMD3 PTGES3L DDX18 PCDHGB4 CALB1 CCNG1 ULK4 POU2F2 FCMR DCPS CCL24 HIC1 IVNS1ABP ZNF717 INSRR PRDM16
NWD1 SCAI WFS1 MYCL PCGF2 ALAS2 GAL3ST3 QRFPR ID4 SMIM24 RASSF10 THEM5 KIF4A PHKA1 UGT1A1 NUMBL MTG2 NEUROD2 GCKR SPATA46 CCAR1 SEC22A PDGFC PALM KCNJ4
ELK3 RIPOR2 ROGDI COL4A1 SLC35F1 LRRC72 KCNK16 SNX24 SLC68A1 TTLL3 SHISA7 THBS4 DMRT1 PIGN GDPD2 RHBDD1 NTN1 NARF PABIR1 AGPAT1 DPYS PABPN1L MYT1L FYCO1 PISD
GPD2 DUSP9 GPSM1 SMARCAD1 GRIK1 SLMAP VEGFC HECA CNNM4 CPXM2 HEATR5B BAHCC1 ZNF426 TMEM181 TXNL4B WHR1 SCAMP2 CNPPD1 SPTBN1 DCLRE1B LAPTM5 HNRNPLL PRKCA PARVB TET3
GPC3 MLPH PABPN1 MORN4 CHTF8 GRIN2B KCNF1 NPY1R NTRK1 CYP46A1 ATF7IP CD47 SLC15A1 ELL C9orf78 PHF8 CXCL14 LZIC MAK NR3C1 CDK7 BCCIP TMEM245 LPCAT3 DDR2
LILRA5 RMDN1 ZNF593 VWA2 HRH3 ZMYND11 GTSF1 ITM2B ARHGAP1 CPNE2 MAOA MMP14 DNAI4 KLF11 CNBP PCDHGB6 CLEC4G PRR23A LYRM2 PDIA2 MED25 OMP RINT1 PTPN14 C1QC
FOS BMF INTS6 HSF1 SLC60A1
